Organism: Homo sapiens
Source: Harmonizome dataset DisGeNET Gene-Disease Associations
Set type: disease
Association: gene-disease associations curated from genetic association studies
Measurement: genetic association by data aggregation from genome-wide association and other genetic association studies

Genes (61):
ABCA4, ABCG2, AFG3L2, APOE, ARMS2, ATXN7, BBS10, BEST1, C1QTNF5, C2, C3, C9, CD36, CDHR1, CFB, CFH, CFHR1, CFHR3, CFI, CLN3, CNGA3, CNGB3, COL18A1, CP, CRP,
CRYAB, CRYBA1, CX3CR1, DYRK1A, E2F2, EFEMP1, ELOVL4, ERCC6, F3, FBLN5, FBN2, FSCN2, GPX3, HMCN1, HTRA1, IMPDH1, LRRTM4, MFRP, MMP2, PLXNA2, PROM1, PRPF31, PRPH2, RAX2, RPE,
RPGR, RS1, SERPINF1, TIMP3, TLR2, TST, TTPA, TUBB6, VEGFA, VLDLR, VSX1

Set: Macular Degeneration
A retinal degeneration characterized by gradual deterioration of light-sensing cells in the tissues at the back of the eye; symptoms include vision loss. (Human Disease Ontology, DOID_4448)
Link: https://www.disgenet.org/browser/0/1/0/C0024437
